Disease: hydrocephalus
Species: Xenopus tropicalis
Database: Alliance of Genome Resources disease annotations
Description: A cerebral degeneration characterized by an abnormal accumulation of cerebrospinal fluid in the ventricles of the brain, leading to progressive enlargement of the head.
Identifier: DOID:10908
Synonyms: aqueductal stenoses; aqueductal stenosis; cerebral ventriculomegalies; Cerebral Ventriculomegaly; fetal cerebral ventriculomegalies; fetal cerebral ventriculomegaly
Parent terms: is a cerebral degeneration
Child terms with annotated genes: hydrolethalus syndrome (2); Cole-Carpenter syndrome (2); congenital hydrocephalus (5); Clark-Baraitser syndrome (1); ventriculomegaly - cystic kidney disease (1); X-linked VACTERL association (1); chondrodysplasia with platyspondyly, distinctive brachydactyly, hydrocephaly, and microphthalmia (1); obstructive hydrocephalus (1); normal pressure hydrocephalus (2); communicating hydrocephalus (4); Dandy-Walker syndrome (8)
Evidence codes: IEA electronic annotation

Associated genes (31):
- hydin (HYDIN, axonemal central pair apparatus protein): implicated via orthology, IEA based on Hydin (Mmu)
- hspd1 (heat shock protein family D (Hsp60) member 1): marker via orthology, IEA based on Hspd1 (Rno)
- ulk4 (unc-51 like kinase 4): implicated via orthology, IEA based on Ulk4 (Mmu)
- smarcc1 (SWI/SNF related BAF chromatin remodeling complex subunit C1): implicated via orthology, IEA based on SMARCC1 (Hsa)
- mboat7 (membrane bound O-acyltransferase domain containing 7): implicated via orthology, IEA based on Mboat7 (Mmu)
- ak7 (adenylate kinase 7): implicated via orthology, IEA based on Ak7 (Mmu)
- nme7 (NME/NM23 family member 7): implicated via orthology, IEA based on Nme7 (Mmu)
- ak8 (adenylate kinase 8): implicated via orthology, IEA based on Ak8 (Mmu)
- ccdc85c (coiled-coil domain containing 85C): implicated via orthology, IEA based on Ccdc85c (Mmu), Ccdc85c (Rno)
- itgb1 (integrin subunit beta 1): implicated via orthology, IEA based on Itgb1 (Rno)
- add1 (adducin 1): implicated via orthology, IEA based on Add1 (Mmu)
- tmem67 (transmembrane protein 67): implicated via orthology, IEA based on Tmem67 (Rno)
- kif27 (kinesin family member 27): implicated via orthology, IEA based on Kif27 (Mmu)
- aqp1 (aquaporin 1 (Colton blood group)): marker via orthology, IEA based on Aqp1 (Rno)
- l1cam (L1 cell adhesion molecule): marker via orthology, IEA based on L1CAM (Hsa)
- nme5 (NME/NM23 family member 5): implicated via orthology, IEA based on Nme5 (Mmu)
- stk36 (serine/threonine kinase 36): implicated via orthology, IEA based on Stk36 (Mmu)
- ppara (peroxisome proliferator activated receptor alpha): marker via orthology, IEA based on Ppara (Rno)
- e2f5 (E2F transcription factor 5): implicated via orthology, IEA based on E2f5 (Mmu)
- sox3 (SRY-box 3): implicated via orthology, IEA based on Sox3 (Mmu)
- ntf3 (neurotrophin 3): marker via orthology, IEA based on NTF3 (Hsa)
- hmgb1 (high mobility group box 1): marker via orthology, IEA based on Hmgb1 (Rno)
- dpcd (deleted in a mouse model of primary ciliary dyskinesia): implicated via orthology, IEA based on Dpcd (Mmu)
- bok (BCL2 family apoptosis regulator BOK): marker via orthology, IEA based on Bok (Rno)
- celsr2 (cadherin EGF LAG seven-pass G-type receptor 2): implicated via orthology, IEA based on Celsr2 (Mmu)
- LOC100487834 (aquaporin-4): marker via orthology, IEA based on Aqp4 (Rno)
- trim71 (tripartite motif containing 71, E3 ubiquitin protein ligase): implicated via orthology, IEA based on Trim71 (Mmu)
- pomk (protein-O-mannose kinase): implicated via orthology, IEA based on Pomk (Mmu)
- bcan (brevican): marker via orthology, IEA based on BCAN (Hsa)
- aqp4 (aquaporin 4): marker via orthology, IEA based on Aqp4 (Rno)
- ccdc39 (coiled-coil domain 39 molecular ruler complex subunit): implicated via orthology, IEA based on Ccdc39 (Mmu), Ccdc39 (Rno)

Further genes annotated to more specific terms (22):
washc5, ap1s2, cfap43, mpdz, p4hb, myo9a, ak9, hyls1, zic3, sec24d, ccdc88c, vps35l, hdac6, zic4, kif7, nphp3, crb2, ccdc22, dpysl5, znf423, wdr81, trip12
